microRNA set: regulation of protein localization to plasma membrane
Species: Homo sapiens
Database: miEAA, miRPathDB GO Biological process mature

microRNAs (20):
hsa-miR-126-3p, hsa-miR-16-5p, hsa-miR-133a-3p, hsa-miR-574-3p, hsa-miR-34a-5p, hsa-miR-29b-3p, hsa-miR-376c-3p, hsa-miR-184, hsa-miR-125a-5p, hsa-miR-21-5p, hsa-miR-143-3p, hsa-miR-324-3p, hsa-miR-145-5p, hsa-miR-27a-5p, hsa-miR-133b, hsa-miR-618, hsa-miR-1180-3p, hsa-miR-128-1-5p, hsa-miR-146a-5p, hsa-miR-205-5p
